# NELFE MEL cell line mm9

Organism: Mus musculus
Source: Enrichr library ENCODE TF ChIP-seq 2015
Set type: target genes near binding peaks of a transcription factor in ChIP experiments
Resource: http://genome.ucsc.edu/ENCODE/downloads.html

Genes (2000):
1110004F10Rik 1110020A21Rik 1110038F14Rik 1110059G10Rik 1110065P20Rik 1600012H06Rik 1700010I14Rik 1700066M21Rik 1700084E18Rik 1700102H20Rik 1700105P06Rik 1700113A16Rik 1700123M08Rik 1810030O07Rik 1810044D09Rik 1810055G02Rik 1810062O18Rik 2210016L21Rik 2300009A05Rik 2310001K24Rik 2310011J03Rik 2310033P09Rik 2310034G01Rik 2310061I04Rik 2410002F23Rik
2410004B18Rik 2610035D17Rik 2700049A03Rik 2810001G20Rik 2810013P06Rik 2810029C07Rik 2810408M09RIK 2900009J06Rik 2900076A07Rik 3110001I22RIK 3110056K07Rik 4732416N19Rik 4833439L19Rik 4930405A21Rik 4930465K10Rik 4930473A02Rik 4930481A15Rik 4930483J18Rik 4930502E09Rik 4930503L19Rik 4930520O04Rik 4930539J05Rik 4930558J18Rik 4930563E22Rik 4930579K19Rik
4931414P19Rik 4933406I18Rik 5430416N02Rik 5730405O15Rik 6230400D17Rik 6330418K02Rik 6530402F18Rik 8430429K09Rik 9230116N13Rik 9330151L19Rik 9330159M07Rik A230056P14Rik A330035P11Rik A430033K04Rik A630066F11Rik A630089N07Rik A730008H23Rik A730017L22Rik AA414768 Aaas Aamp Aar2 Aasdhppt AB124611 Abat
Abca1 Abca2 Abcb8 Abcf1 Abhd1 Abt1 Acad10 Acad8 Acads Acadvl Acap1 Acat1 Acd Acot13 Acot2 Acot9 Acox3 Actb Actl6a Actn4 Actr10 Actr1b Actr3b Acvr2a Acy3
Ada Adam17 Adam9 Adamts20 Adck1 Adipor1 Afg3l2 Agpat4 Agtr1a Ahcy Ahcyl1 Ahsa1 Ahsa2 AI846148 Ak3 Akap1 Akap10 Akap8 Akap9 Alas1 Aldh3a2 Aldh7a1 Aldh9a1 Alg14 Alkbh8
Amz2 Anapc16 Anapc5 Ankib1 Ankle2 Ankrd10 Ankrd17 Ankrd26 Ankrd27 Ankrd40 Ankrd46 Ankrd9 Anks3 Antkmt Anxa11 Anxa4 Anxa6 Ap1g1 Ap2b1 Ap3d1 Ap3m1 Ap3s2 Apaf1 Apba3 Apbb3
Apip Appbp2 Appbp2os Aptx Aqp11 Arb2a Arel1 Arfgap2 Arfip1 Por Arhgap1 Arhgap11a Arhgap30 Arhgap45 Arhgdia Arhgef9 Arid1b Arid5a Arl10 Arl14ep Arl15 Arl16 Arl4d Arl5b Arl6ip4
Armc10 Armc6 Arpc1a Arrb1 Arsg Arsk Dok1 Ascc2 Ascc3 Ash2l Asph Asrgl1 Atad2b Atad3a Atad3aos Atat1 Atf7 Atg12 Atl2 Atox1 Atp10d Atp13a2 Atp23 Atp5me Atp5mj
Atp6v0a1 Atp6v0a2 Atp6v1e1 Atp6v1g1 Atp6v1h Atp7a Atrip Atxn10 Atxn7l3b AU041133 AV039307 Avil AW146154 AW209491 Axin1 B230217O12Rik B3gat3 B4galt3 Babam2 Bambi Banf1 Bax Bbln Bbs12 BC003331
BC005561 BC022687 BC029722 BC030867 BC031361 BC037034 BC037704 BC048403 BC090627 Bcl10 Bcl2l2 Bcl7c Bclaf3 Becn1 Bet1 Bid Bik Bin2 Bloc1s2 Bltp1 Bltp2 Blvra Bnip2 Bphl Bpnt1
Bpnt2 Brca2 Brd3 Brdt Brip1 Brme1 Bst2 Btbd1 Btbd8 Btg2 Bub1b Bud31 Bzw1 C030016D13Rik C130060C02Rik C1galt1c1 C530005A16Rik C920009B18Rik Cab39l Calr3 Camk2g Caml Cant1 Capn10 Capn7
Card19 Carhsp1 Cars2 Casc3 Castor2 Catsper2 Cbarp Cbl Cblb Cbx4 Cbx6 Cbx7 Cbx8 Ccdc134 Ccdc167 Ccdc32 Ccdc61 Ccdc62 Ccdc66 Ccdc71 Ccdc74a Ccdc85b Ccdc87 Ccdc88b Ccl25
Ccnb2 Ccnc Ccndbp1 Ccng1 Ccno Ccs Cct5 Cct6b Ccz1 Cd164 Cd274 Cdadc1 Cdc16 Cdc37 Cdc45 Cdc50a Cdc5l Cdc73 Cdca2 Cdca8 Cdk10 Cdkn1b Cdr2l Ceacam1 Cebpa
Cenpe Cenpf Cenpw Cep131 Cep19 Cep250 Cep295 Cep68 Cep76 Cep78 Cep85 Cetn2 Cetn3 Cgrrf1 Chaf1a Chchd1 Cherp Chic2 Chid1 Chka Chkb Chmp1a Chmp1b Chtop Ciao1
Ciao3 Cipc Cks1b Clasp2 Clasrp Clcc1 Clcn5 Clcn7 Cldn34c1 Cln6 Cln8 Clock Cltb Cluh Cmpk1 Cmtm8 Cmtr2 Cnot11 Cntrob Coa4 Coasy Cog3 Cog7 Commd2 Commd6
Copa Copb2 Cops2 Cops5 Cops6 Cops8 Coq10b Coq6 Coq8b Coq9 Coro7 Cox10 Cox15 Cox17 Cox18 Cox5b Cox6b1 Cox6b2 Cox6c Cox7a2 Cox7b Cpne1 Cpne3 Cpsf1 Cpt2
Crebl2 Creg1 Cript Crnkl1 Crtc1 Cry2 Cse1l Csnk1e Csnk1g2 Csnk1g3 Csnk2a1 Csrp1 Csrp2 Cstb Cth Ctnnb1 Ctnnbl1 Ctnnd1 Ctr9 Cul4b Cuta Cutc Cwc25 Cxxc1 Cyb561
Cyb5b Cyc1 Cyp4f16 Cyren Cyth3 Cyth4 D030047H15Rik D2hgdh D330023K18Rik D3Ertd751e D8Ertd738e D930048N14Rik Dbt Dcaf10 Dcaf17 Dcaf4 Dcaf5 Dcaf7 Dclre1b Dcph1 Dctn3 Dcun1d1 Dcun1d5 Ddb1 Ddi2
Ddx10 Ddx28 Ddx43 Ddx46 Ddx5 Dennd11 Dennd4c Dennd6a Depdc7 Desi2 Dffb Dgcr8 Dguok Dhcr24 Dhrs1 Dhx16 Dhx33 Dhx34 Dhx36 Dhx37 Dhx40 Diablo Diaph3 Disp2 Dlst
Dmac1 Dmac2l Dmxl2 Dna2 Dnaaf19 Dnaaf4 Dnajb1 Dnajc11 Dnajc13 Dnajc17 Dnajc18 Dnajc25 Dnajc9 Dnal4 Dnase2a Dnmt3a Dnttip1 Dock11 Dock6 Dock8 Dohh Dpcd Dph3 Dpm2 Dpm3
Dpp3 Dpp8 Dpp9 Drap1 Drg2 Dtnb Dubr Dus2 Dusp12 Dusp14 Dusp19 Dusp5 Dusp9 Dvl1 Dxo Dync1li1 Dynll1 Dynlrb1 Dynlt2b E230016M11Rik E2f6 Eaf1 Ebna1bp2 Ecd Edc4
Edem1 Edem2 Eea1 Eed Eef1akmt1 Eef2 Efnb1 Efr3a Ehd3 Ehhadh Ehmt1 Eif1ax Eif2ak2 Eif2d Eif2s2 Eif3e Eif3g Elac2 Elob Elp4 Elp6 Emc1 Emc10 Emc4 Emc6
Emc8 Emg1 Eml4 Eno1b Enox2 Entpd4 Entpd6 Entpd7 Entr1 Epb41l2 Ephx1 Epm2aip1 Epn2 Ercc3 Ercc4 Ercc6 Ercc6l Ercc6l2 Ercc8 Ergic3 Eri2 Erich1 Erlec1 Errfi1 Etfrf1
Etv3 Etv6 Evpl Exoc2 Exosc3 Exosc4 Exosc7 Exosc8 Exosc9 Eya3 Ezh1 Faap100 Faap20 Fads1 Faf1 Faf2 Fahd2a Fam114a2 Fam120b Fam133b Fam174c Fam193b Fam199x Fam20b Fam32a
Fam3a Fam3c Fam50a Fam89b Fam91a1 Fam98a Fanca Far1 Fastkd3 Fau Fbxl12os Fbxl18 Fbxl6 Fbxo38 Fbxo4 Fbxw8 Fcf1 Fermt3 Ferry3 Fgd3 Fignl1 Fis1 Fkbp1b Fkbp8 Flvcr1
Fos Foxc2 Fpgs Fpgt Fuca2 Fyttd1 Gaa Gabpb2 Gak Gan Garin5a Gatad2a Gatd3a Gba2 Gbf1 Gcat Gch1 Gdpd1 Gemin5 Gemin6 Gemin8 Gen1 Gfer Gfm1 Ggcx
Ggnbp2 Ghdc Ghitm Gigyf2 Gimap9 Gle1 Glg1 Glmn Glod4 Glt8d1 Glul Gm10778 Gm10785 Gm14023 Gm16062 Gm16998 Gm17769 Gm20756 Gm2093 Gm2518 Gm4925 Gm5113 Gm5475 Gm6034 Gm6787
Gm6793 Gm9895 Gmcl1 Gmnn Gmppb Gmpr2 Gnb1 Gnb4 Gnl2 Gnpda2 Gnpnat1 Gnptg Golga2 Golga4 Golim4 Golm2 Gosr2 Got1 Gpaa1 Gpatch2 Gpcpd1 Gpkow Gpn1 Gpr107 Gpr132
Gpr137b-ps Gpr19 Gpsm2 Gpx4 Grcc10 Gss Gstm4 Gsto1 Gtf2a1 Gtf2e1 Gtf2f2 Gtf2h3 Gtf2i Gtf3c1 Gtf3c3 Gtse1 H2-K1 H2-M3 H2-Q4 H2-Q6 H2-Q8 H2-T11-ps H2ac12 H2ac25 H2bc14
H2bc4 H3c11 H3c8 H3f3a Habp4 Hace1 Hadhb Harbi1 Hars1 Hars2 Haus2 Haus5 Haus6 Haus7 Hbegf Hbs1l Hccs Hdac1 Hdac3 Hdac8 Hddc2 Hddc3 Hdgfl2 Hdlbp Heg1
Hells Helz2 Hemk1 Hemk2 Herc2 Herpud2 Hexa Hexd Hgh1 Hgs Hgsnat Hic1 Hic2 Higd2a Hint2 Hint3 Hjurp Hmgxb3 Hmox1 Hmox2 Hnrnpa3 Hormad2 Hpcal1 Hps4 Hps6
Hsf1 Hsf4 Hspa14 Hspbap1 Hyal1 Hycc1 Iars1 Idh1 Idh3b Idh3g Ids Ifitm2 Ifnar1 Ift172 Ift20 Ift54 Ift81 Igf2r Il17ra Il6st Ilkap Immt Imp4 Impdh2 Incenp
Ing2 Inhca Ino80 Ino80d Inpp4a Inpp5a Insig1 Ints11 Ints2 Ints3 Ints6 Ints8 Ip6k1 Ipo11 Ipp Iqcc Isyna1 Itch Itpa Itpr3 Itpripl1 Ivd Jak1 Jmjd7 Jmjd8
Josd1 Jpx Kansl2 Kansl3 Kantr Kat2a Kat7 Kbtbd7 Elk1 Kcnk5 Kctd2 Kctd5 Kdelr2 Kdelr3 Kdm5b Kdm5d Kel Khnyn Kif18b Kif20a Mpp1 Kif22 Kif3a Kif3b Kif5b
Kiss1r Klhl20 Klhl36 Klhl7 Kpna2 Krit1 Krtcap2 Kti12 Lamp2 Lamtor1 Lamtor3 Laptm5 Lars2 Lbr Ldlrap1 Lemd2 Letm1 Lgals1 Lgals9 Lgr4 Lhpp Lias Lig3 Limk2 Tgs1
Lins1 Llgl2 Lman2 Lmbr1l Lmf1 Lmnb2 Lmtk2 LOC100504703 Lonp2 Lrig2 Lrp10 Lrp5 Lrp6 Lrrc58 Lrriq3 Lrwd1 Lsg1 Lsm1 Lsm11 Lsm7 Ltbr Luc7l2 Luc7l3 Lyar Lyn
Lypla1 Macf1 Mad2l1 Mad2l1bp Maea Maff Mageb3 Maip1 Malsu1 Man1a2 Man2b1 Manba Manbal Map2k2 Map3k11 Mapk8ip3 Mapre1 Marchf2 Mark3 Mast3 Mbd2 Mbd3 Mbip Mbtd1 Mbtps1
Mccc2 Mcfd2 Mcm10 Mcrip1 Mdh2 Mdm4 Mdn1 Meak7 Mecp2 Mecr Med10 Med12 Med23 Med27 Med30 Mettl15 Mettl18 Mettl25 Mettl4 Mettl6 Mfap1a Mff Mfn2 Mfng Mfsd2b
Mgat5 Mgrn1 Micu2 Mier2 Mif Miip Mir1945 Mir3077 Mir3960 Mir484 Mir5122 Mir713 Mis12 Mis18a Mitd1 Mknk1 Mlst8 Mlycd Mmaa Mmachc Mmp11 Mmp17 Mmut Mnat1 Mob1a
Mob2 Mgat2 Mogs Mon2 Morn2 Mpg Mphosph6 Mpi Mpp7 Mrm3 Mrpl1 Mrpl15 Mrpl17 Mrpl28 Mrpl37 Mrpl43 Mrpl45 Mrpl9 Mrps10 Mrps11 Mrps14 Mrps16 Mrps17 Mrps18a Mrps18c
Mrps2 Mrps26 Mrps27 Mrps34 Mrps9 Mrtfb Msantd2 Msh3 Msl3 Mtch1 Mtcp1 Mterf4 Mtf1 Mtfmt Mtfp1 Mtfr2 Mthfd1 Mtif2 Mtif3 Mtln Mtmr9 Mtpn Mtres1 Mul1 Mxi1
Mybbp1a Mycbp Myh10 Myl12b Myl6 Myo19 Mysm1 Naa10 Naa20 Naa38 Naa50 Nacc1 Nae1 Naglu Nampt Nans Nap1l1 Napg Narf Nars2 Nbeal1 Ncaph Ncbp2 Ncbp2as2 Ncbp3
Nceh1 Ncf4 Nckap1l Nckap5l Nckipsd Ncoa5 Ndfip2 Ndrg2 Ndufa1 Ndufa12 Ndufa5 Ndufa7 Ndufa8 Ndufa9 Ndufaf1 Ndufaf2 Ndufaf6 Ndufaf8 Ndufb10 Ndufb7 Ndufs3 Ndufs4 Ndufv3 Necab3 Necap1
Necap2 Nek1 Nelfa Nelfe Neu1 Nfrkb Niban2 Nipsnap1 Nipsnap3b Nit1 Nkapl Nkiras1 Nme3 Nme7 Noazfp Noc4l Nod2 Nol8 Nop2 Nop56 Nop9 Nos1ap Npat Npc2 Npcd
Npepps Nploc4 Nrde2 Nrip1 Nsl1 Nsmce3 Nsun3 Nsun5 Nt5c Nt5c3 Ntmt1 Ntpcr Nudt14 Nudt3 Nudt9 Nup133 Nup35 Nup42 Nup43 Nup54 Nup93 Nupr2 Lnpk Nxf1 Nxt1
Oas1c Oaz2 Ociad1 Odad4 Ogdhl Ogg1 Ola1 Opa1 Opn3 Id3 Orai1 Orc2 Orc5 Osbpl11 Osbpl3 Osgepl1 Ost4 Ostm1 Otub1 Otud3 Otud7b Ovca2 Oxld1 Oxnad1 Pafah1b1
Paip2b Palb2 Papolg Parail Pard6a Pard6g Park7 Parm1 Parp10 Parp14 Parp6 Pbdc1 Pbrm1 Pbxip1 Pcca Pcgf1 Pcgf3 Pcid2 Pcmtd2 Pcnp Pcnt Pcnx1 Pcyt2 Pdcd11 Pdcd7
Pdcl3 Pde7a Pdha1 Pdia2 Pdia6 Pdk3 Pdp2 Pdrg1 Pdxdc1 Pdxp Pepd Pex13 Pex2 Pex6 Pfdn1 Pgap6 Pgbd1 Pgls Pgm3 Phb1 Phc3 Phf20 Phf6 Phf8 Phtf1os
Pigh Pign Pigs Pigyl Pih1d1 Pik3c2a Pik3c2b Pik3r4 Pik3r5 Pim2 Pin1 Pip5k1c Pisd-ps2 Pitpna Pitrm1 Pkdrej Pkmyt1 Pkp2 Plaat3 Plagl2 Plbd2 Pld6 Plek2 Plekha4 Plekha8
Plekhb2 Plekhf1 Plekho2 Pls3 Plxna1 Pmm2 Pmpca Pmvk Poc1a Poc5 Pofut2 Pogk Poglut1 Pola2 Pold2 Polg2 Poll Polr1e Polr1has Polr2d Polr2f Polr2g Polr2i Polr2j Polr3gl
Polr3h Polr3k Pom121 Pomgnt1 Pomp Pop1 Pop4 Pop7 Porcn Pot1a Pot1b Pou2f2 Pou4f1 Ppcdc Ppcs Ppie Ppig Ppih Ppil3 Ppil4 Ppm1m Ppp1r13b Ppp1r15b Ppp1r35 Ppp1r8
Ppp2cb Ppp3cc Ppp6c Pptc7 Pqbp1 Prag1 Prdx2 Preb Prkab1 Prkab2 Prkag2 Prkcd Prkcsh Prkrip1 Prmt2 Prmt2ip Prmt9 Prorp Prpf19 Prpf31 Prpf38a Prpf38b Prpf39 Prpf4 Prpf6
Prpsap2 Prrc1 Prrc2b Prrc2c Psip1 Psma5 Psmb4 Psmb6 Psmb7 Psmd10 Psmd14 Psmd6 Psmd9 Psmf1 Psmg1 Pspc1 Psph Ptar1 Ptbp2 Ptcd1 Ptcd3 Ptov1 Ptpa Ptpn1 Ptpn18
Ptpn2 Ptpra Ptprcap Ptprj Ptrhd1 Pttg1ip Puf60 Pum1 Pum2 Pus3 Pwwp2a Pxn Pygl Qars1 R3hcc1l R3hdm4 Rab10 Rab11fip4os1 Rab18 Rab22a Rab24 Rab2b Rab3ip Rab8b Rabep1
Rabep2 Rabif Rac1 Rad50 Rad51c Rad52 Rad9a Rad9b Rai1 Raly Ramac Ramp1 Rasal2 Rassf7 Rbm12 Rbm12b2 Rbm14 Rbm26 Rbm28 Rbm3 Rbm34 Rbm4 Rbm42 Rbm8a Rbmx2
Rbsn Rc3h1 Rer1 Rex1bd Rexo2 Rfk Rflnb Rftn1 Rgs12 Rgs19 Rhbdd2 Rhbdd3 Rhob Rhog Rida Rilpl1 Riok1 Riok2 Rmdn1 Rmdn3 Rmnd5b Rnaseh2c Rnf126 Rnf13 Rnf169
Rnf170 Rnf187 Rnf214 Rnf4 Rnpep Rnps1 Rock2 Rp2 Rpl14 Rpl17 Rpl18 Rpl22l1 Rpl27a Rpl34 Rpl34-ps1 Rpl37a Rpl38 Rpl4 Rpl9 Rpn1 Rpp25l Rpp38 Rprd2 Rps15 Rps19bp1
Rps6 Rps6kc1 Rps8 Rps9 Rpsa Rpusd2 Rpusd4 Rsbn1 Rsl1d1 Rsrc2 Rtca Runx3 Rusc2 Rwdd1 Sae1 Samd8 Sar1a Sars2 Sart1 Sbds Sbk1 Sbno1 Sbno2 Sc5d Scaf4
Scarb2 Scarna2 Sccpdh Sclt1 Scyl1 Sdc1 Sdhaf1 Sdhc Sec11a Sec13 Sec14l2 Sec22a Sec22b Sec24c Sec31a Sel1l Selenbp1 Selenoh Sema4d Senp5 Senp6 Sepsecs Serac1 Serf1 Serhl
Serinc1 Setd2 Setd3 Setd7 Wbp4 Sf3b1 Sf3b5 Sft2d2 Sfxn5 Sgcb Sgo1 Sgsm3 Sgta Sh3bgrl Sh3rf1 Shisa5 Shpk Siah2 Sigmar1 Sik2 Sin3b Sipa1 Sir2l1 Sirt4 Six5
Slain2 Slc10a3 Slc15a4 Slc16a10 Slc16a13 Rfc1 Slc23a2 Slc25a15 Slc25a17 Slc25a19 Slc26a1 Slc27a4 Slc29a3 Slc30a5 Slc33a2 Slc35a2 Slc35a3 Slc35a5 Slc35e2 Slc38a12 Slc39a1 Slc39a14 Slc39a6 Slc41a1 Slc43a3
Slc45a3 Rft1 Slc61a1 Slc68a1 Slc68a2 Slc6a8 Slc7a4 Slc7a6 Slc7a6os Slc8b1 Slc9a1 Slc9a8 Slf2 Smad2 Smarca4 Smarca5 Smarcal1 Smarcd1 Smc3 Smc4 Smc6 Smg8 Smg9 Smim11 Smim12
Smim30 Smtnl2 Smug1 Smyd4 Smyd5 Snapc1 Snapc2 Snapc3 Snd1 Snf8 Snhg10 Snhg17 Snhg20 Snhg5 Snhg9 Snip1 Snrk Snrnp25 Snrnp27 Snrnp48 Snrpb Snupn Snx17 Snx20 Snx29
Snx30 Snx5 Spag5 Spata2l Spata33 Spdl1 Spg11 Spi1 Spice1 Sppl2b Sprtn Spryd3 Spryd4 Sptan1 Sptssa Srbd1 Srp14 Srp19 Srrd Srrm2 Srxn1 Ss18l2 Ssbp3 Ssh2 Ssna1
Ssx2ip Stambp Stard6 Stard7 Stim2 Stk11ip Stk17b Stk26 Strap Strip1 Stx17 Stx1a Stx6 Stxbp1 Stxbp4 Sufu Sugp1 Sumf2 Sumo1 Suox Surf1 Suz12 Svbp Syf2 Syne3
Syngr1 Synrg Syp T2 Tab3 Tacc1 Tacc3 Tada2a Taf1 Taf10 Taf11 Taf12 Taf1b Taf2 Taf3 Taf4b Taf7 Taf8 Taf9 Tango2 Tarbp1 Tars1 Tasl Tbc1d10c Tbc1d12
Tbc1d15 Tbc1d20 Tbc1d31 Tbc1d8 Tbca Tbcb Tbccd1 Tbcd Tbl3 Tbx15 Tceal8 Tceal9 Tcf25 Tchp Tcirg1 Tcof1 Tcp11 Tdrd5 Tecr Tex10 Tfb2m Tfcp2 Tfe3 Tfg Tgds
Tgfa Tgfbrap1 Tgoln1 Thada Thap6 Them4 Thg1l Thoc5 Thoc6 Thop1 Thrap3 Tial1 Timm17a Timm23 Tinf2 Tiprl Tlnrd1 Tma16 Tmed5 Tmem106b Tmem107 Tmem11 Tmem134 Tmem161a Tmem170
Tmem175 Tmem179b Tmem18 Tmem183a Tmem186 Tmem201 Tmem203 Tmem209 Tmem214 Tmem218 Tmem222 Tmem242 Tmem256 Tmem50a Tmem63a Tmem68 Tmtc3 Tmtc4 Tmx3 Tnf Tnfaip8l1 Tnpo3 Tnrc6b Tnrc6c Toe1
Tollip Tomm22 Tomm34 Tomm6 Top1 Top3b Tor1a Tor1b Tpcn1 Tpcn2 Tpp2 Tpst2 Traf6 Traip Trak2 Trap1 Trib3 Trim24 Trim26 Trim28 Trim32 Trim35 Triobp Trip11 Trip13
Trir Trmt10c Trmt11 Trmt1l Trmt2a Trmt5 Trmt61a Trmu Trnau1ap Trp53cor1 Trpc2 Trub1 Tsen54 Tsnax Ttbk2 Ttc14 Ttc38 Ttc4 Ttf2 Ttl Ttpal Tuba1c Tubd1 Tube1 Tusc2
Tvp23b Twf2 Twsg1 Txnl1 U2af1 Uba3 Ube2c Ube2q1 Ube2t Ube4a Ubn1 Ubp1 Ubr1 Ubr7 Ubxn4 Ubxn6 Uck1 Ucp2 Ufsp2 Uhmk1 Umad1 Unc119 Unc45a Unc93b1 Unkl
Uqcrc1 Usp10 Usp15 Usp16 Usp47 Usp6nl Usp8 Uxt Vamp2 Vamp4 Vcf1 Vdac2 Vdac3 Vegfa Vezt Vhl Vps11 Vps16 Vps25 Vps33a Vps33b Vps37a Vps37b Vps37c Vps39
Vps4a Vps50 Vps51 Vps52 Vps54 Vps9d1 Vrk1 Vsir Vta1 Vwa8 Wac Was Washc3 Wbp1 Wdfy3 Wdr11 Wdr20 Wdr33 Wdr43 Wdr44 Wdr45b Wdr47 Wdr48 Wdr5 Wdr55
Wdr70 Wdr74 Wdr75 Wdr76 Wdr90 Whamm Wipf2 Wiz Wrap73 Wtap Wwp2 Xaf1 Xlr3a Xpa Xpc Xpo4 Xpo5 Xpr1 Xrcc5 Xrcc6 Xrn1 Yae1d1 Yeats4 Yif1b Yipf4
Yipf6 Ylpm1 Yrdc Ythdc1 Ythdf2 Ywhab Ywhag Ywhah Zbtb21 Zbtb24 Zbtb25 Zbtb26 Zbtb39 Zbtb41 Zbtb44 Zbtb49 Zc3h12a Zc3h13 Zc3h15 Zc3h3 Zc3h8 Zcchc10 Zdhhc1 Zdhhc14 Zdhhc16
Zdhhc20 Zdhhc3 Zdhhc7 Zdhhc9 Zfand1 Zfand5 Zfp1008 Zfp101 Zfp119a Zfp119b Zfp120 Zfp13 Zfp157 Zfp160 Zfp182 Zfp229 Zfp235 Zfp251 Zfp266 Zfp275 Zfp276 Zfp3 Zfp322a Zfp329 Zfp335
Zfp346 Zfp354c Zfp362 Zfp369 Zfp384 Zfp397 Zfp445 Zfp449 Zfp456 Zfp472 Zfp523 Zfp560 Zfp568 Zfp58 Zfp580 Zfp59 Zfp592 Zfp593 Zfp598 Zfp599 Zfp605 Zfp606 Zfp607a Zfp617 Zfp622
Zfp653 Zfp661 Zfp68 Zfp688 Zfp691 Zfp715 Zfp747 Zfp747l1 Zfp748 Zfp758 Zfp759 Zfp763 Zfp770 Zfp780b Zfp784 Zfp786 Zfp809 Zfp830 Zfp839 Zfp84 Zfp869 Zfp930 Zfp935 Zfp94 Zfp940
Zfp943 Zfp945 Zfp952 Zfp956 Zfp958 Zfp959 Zfp961 Zfp964 Zfp994 Zfyve16 Zfyve19 Zkscan3 Zkscan5 Zkscan8 Zmat1 Zmat5 Zmynd19 Zng1 Znrd2 Zscan12 Zscan20 Zup1 Zxdc Zyg11b Zzz3
